Organism: Sus scrofa
Source: Gene Ontology annotations
Aspect: molecular function
Evidence codes: IEA electronic annotation

Genes annotated directly: enables, IEA (9):
HDAC8, HDAC1, HDAC7, HDAC11, HDAC5, HDAC3, HDAC2, HDAC9, HDAC4

GO term: histone deacetylase activity, hydrolytic mechanism
Catalysis of the reaction: H2O + N6-acetyl-L-lysyl-[histone] = acetate + L-lysyl-[histone].
Identifier: GO:0141221
Synonyms: histone deacetylase activity, NAD-independent
Parent terms: is a histone deacetylase activity; is a hydrolase activity, acting on carbon-nitrogen (but not peptide) bonds, in linear amides
Child terms with annotated genes: histone H4K16 deacetylase activity, hydrolytic mechanism (1)
